Organism: Homo sapiens
Source: Gene Ontology annotations
Aspect: cellular component
Evidence codes: IBA biological aspect of ancestor; IEA electronic annotation; NAS non-traceable author statement

Genes annotated directly (2):
- SUCLA2: part of, NAS PMID:32627745; IEA
- SUCLG1: part of, NAS PMID:32627745; IBA

GO term: succinate-CoA ligase complex (ADP-forming)
A heterodimeric enzyme complex, composed of an alpha and beta chain, most usually found in (but not limited to) bacteria. Functions in the TCA cycle, hydrolyzing succinyl-CoA into succinate and CoA, thereby forming ATP.
Identifier: GO:0009361
Synonyms: succinyl-CoA synthetase, ADP-forming
Parent terms: is a succinate-CoA ligase complex
